# PC(18:0/20:5(5Z,8Z,11Z,14Z,17Z))

Organism: Homo sapiens
Source: Harmonizome dataset HMDB Metabolites of Enzymes
Set type: metabolite
Association: protein-metabolite associations by manual literature curation
Measurement: association by literature curation

Genes (77):
LCAT, PEMT, ATP8B1, LPCAT2, PLA2G12B, PLB1, PITPNA, PLA2G4E, ATP8B2, LPCAT3, PCTP, CHPT1, PLA2G1B, PLA2G5, PEBP1, PITPNM1, MOGAT2, SGMS1, PLSCR2, ATP10A, ATP8A1, ATP8A2, SCGB1A1, PNPLA6, PLCD3,
ATP9A, PLA2G2D, PLD3, PLA2G4C, CLC, PLA2G2F, PLA2G2E, ATP11A, PLA2G4D, PLA2G2A, PITPNM3, PLD2, PLA2G3, PLA2G4F, CEPT1, LYPLA1, PCYT1B, LYPLA2, SGMS2, PLD4, PLSCR1, PEBP4, PLA2G10, ATP10B, BDH1,
PLA2G6, ATP8B4, PTDSS1, CHKA, LPCAT1, PLA2G4B, PLSCR3, ATP8B3, PLA2G15, ATP10D, PLTP, PITPNM2, PLSCR5, PLD1, PCYT1A, PLA2G2C, PLD6, PLA2G4A, ARFGAP1, PITPNB, LRAT, ATP11C, APOA5, PLA2G12A, ATP11B,
ABCB4, PLSCR4

Link: http://www.hmdb.ca/metabolites/HMDB08050
